Organism: Mus musculus
Source: miEAA, NPInter mature

microRNAs (4):
mmu-miR-1193-3p, mmu-miR-18a-5p, mmu-miR-18b-5p, mmu-miR-370-3p

microRNA set: NONMMUG000344
